PMC9669968-Table 1.xlsx-Sheet1-Supplementary Table 1 List Of Genes For The Three AR Signatures Generated By The Study AR
Homo sapiens, Enrichr library Rummagene transcription factors

Study: PMC9669968
Set type: gene sets mined from supplementary tables of open-access papers
Resource: https://rummagene.com/

Genes (67):
ESCO2 BRIP1 DYNC2I2 MAD2L1 DSCC1 ALYREF RAD51C AURKB MCM2 AP1S3 NDC1 PA2G4 LYPLA1 BRCA1 DHFR2 MKI67 RAD51AP1 TMPO CCNE2 CDT1 TACC3 UCHL5 DBF4 DHFR NCAPH
ARHGAP11A TTK BRCA2 VRK1 RFC2 CCNA2 ANLN PCLAF KNTC1 FANCD2 CCDC18 MCM7 RFWD3 CIP2A PIMREG RANGAP1 NCAPG RANBP1 CDK1 FANCI CENPM MCM8 ORC1 BRIX1 RFC5
CDCA2 PLK4 E2F8 CDCA5 NUP35 BUB1B NUSAP1 PARPBP MNS1 CDC7 TIMELESS CHAF1A DTYMK KIF15 CENPW WDHD1 TK1
